Organism: Xenopus laevis
Source: Alliance of Genome Resources disease annotations
Evidence codes: IEA electronic annotation

Associated genes (2):
- map1b.L (microtubule associated protein 1B L homeolog): implicated via orthology, IEA based on MAP1B (Hsa)
- map1b.S (microtubule associated protein 1B S homeolog): implicated via orthology, IEA based on MAP1B (Hsa)

Disease: autosomal dominant nonsyndromic deafness 83
An autosomal dominant nonsyndromic deafness that has material basis in heterozygous mutation in the MAP1B gene on chromosome 5q13.
Identifier: DOID:0070609
Synonyms: DEAFNESS, AUTOSOMAL DOMINANT 83; DFNA83; HEARING LOSS, AUTOSOMAL DOMINANT 83
Parent terms: is a autosomal dominant nonsyndromic deafness
